# PMC7686704 F8

Organism: Homo sapiens
Source: Enrichr library PFOCR Pathways 2023
Set type: genes read from a pathway figure of a published paper
Resource: https://pfocr.wikipathways.org/

Genes (18):
CYP2C66 CYP3A4 ABCB1 CYP3A16 CYP2C19 CYP3A41A CYP3A41B CYP3A11 CYP3A5 CYP2C9 ABCG2 ABCB1A CYP3A44 CYP2C65 CYP1A2 CYP2D6 CYP2B6 CYP2B10

Study: PMC7686704
